Chemokines Signaling in Atherosclerosis
Homo sapiens, Enrichr library Elsevier Pathway Collection

Set type: genes taking part in a curated pathway
Resource: http://www.transgene.ru/disease-pathways/

Genes (13):
CCR2, CCR5, CXCR3, CXCR2, CXCL1, CXCR6, CXCL10, CCL2, CXCL16, CCL5, CCR1, CX3CL1, CX3CR1
